Gene set: MP_ABSENT_CEREBELLAR_FOLIATION
Species: Mus musculus
Database: MSigDB 2026.2.Mm, Mammalian Phenotype Ontology
Description: missing small branches of the cerebellar lobules
Exact source: MP:0000853

Members (7):
- Nfib (nuclear factor I/B)
- Dab1 (disabled 1)
- Cxcr4 (C-X-C motif chemokine receptor 4)
- Reln (reelin)
- Plxnb2 (plexin B2)
- Lmnb2 (lamin B2)
- Atoh1 (atonal bHLH transcription factor 1)
